Disease: immunodeficiency 132A
Species: Danio rerio
Database: Alliance of Genome Resources disease annotations
Description: A primary immunodeficiency disease that is characterized by increased susceptibility to infection with certain pathogens and that has material basis in heterozygous dominant-negative mutation in the TRAF3 gene on chromosome 14q32.
Identifier: DOID:0061101
Synonyms: Herpes Simplex Encephalitis 3; IIAE5; IMD132A; TRAF3 HAPLOINSUFFICIENCY
Parent terms: is a autosomal dominant disease; is a primary immunodeficiency disease; is a Herpes Simplex Encephalitis
Evidence codes: IEA electronic annotation

Associated genes (1):
- traf3 (TNF receptor-associated factor 3): implicated via orthology, IEA based on TRAF3 (Hsa)
